ARR1 (Saccharomyces cerevisiae): relations recorded in curated interaction databases

ARR1 interacts with CCM1 (BioGRID) [PMID 22875988]; MPD2 (BioGRID) [PMID 22875988]; NAB2 (BioGRID) [PMID 19840948]; NOP53 (BioGRID) [PMID 22875988]; SGF29 (BioGRID) [PMID 22875988]; SPP1 (BioGRID) [PMID 22875988]; VPS54 (BioGRID) [PMID 22875988].